# membrane fusion (GO:0061025)

Organism: Caenorhabditis elegans
Source: WormEnrichr library GO Biological Process GeneRIF Predicted zscore
Set type: genes predicted for the term from their co-expression with genes already linked to it

Genes (200):
plc-1 unc-10 apa-2 madd-2 lad-2 sad-1 plx-2 F10G8.8 uig-1 rgs-6 cest-19 fmil-1 Y43F8C.3 F11D5.1 K09F5.6 zag-1 egl-44 kin-2 hif-1 chts-1 F07A5.4 unc-53 W06H8.6 F33G12.6 F54E4.3
Y64G10A.7 ldb-1 max-1 slo-1 zfh-2 R05G6.10 ctbp-1 dgk-1 lin-17 C35E7.4 egl-30 asd-2 marc-5 cdh-9 tmem-184 rig-1 dsh-1 lgc-39 mig-10 unc-44 mpz-1 nrx-1 jph-1 Y97E10AR.1 Y67D8C.9
ccb-1 tmc-2 ptp-1 K05F1.6 unc-7 nhr-3 unc-115 ftt-2 wdr-62 clc-6 ttyh-1 fln-2 gpa-7 Y54G2A.26 egl-8 pef-1 syd-1 unc-43 daf-3 F25F8.1 klc-2 F28E10.1 ZK265.7 unc-9 attf-4
R07G3.8 exc-7 daf-19 W03G11.4 unc-73 F47G4.4 unc-2 unc-83 sem-4 mig-39 lin-59 rrc-1 cfi-1 inx-5 vab-3 ncam-1 clc-8 zfp-1 unc-14 rsf-1 tax-6 gfrl-1 nhr-1 ttbk-7 C11E4.6
cpna-5 vab-9 sipa-1 pitp-1 egl-19 jip-1 acy-3 miz-1 jnk-1 tag-278 clip-1 rpm-1 efn-2 sup-37 lin-14 ZK287.1 spc-1 bam-2 nlr-1 gbb-1 scd-1 soc-2 syg-2 lrch-1 ptp-3
T14B1.1 bug-1 F38B6.6 gogo-1 R03H10.2 ptr-5 unc-1 ttx-1 ddr-2 tpa-1 gpcp-1 agr-1 H10E21.5 C34F6.10 camt-1 nep-21 kin-29 lron-3 hda-4 blmp-1 rhgf-1 exc-5 atgp-1 magu-2 inx-1
F26F12.3 unc-41 F57A8.1 dep-1 frm-3 frm-2 acy-1 shn-1 F32B5.7 T28D6.4 apl-1 syd-9 unc-36 mapk-15 hlh-30 nab-1 sma-9 aex-3 F14B8.5 pes-4 sup-12 F10E7.9 nhr-40 unc-70 dlk-1
F42C5.9 rig-3 ndrr-2 C02B10.3 B0198.3 T13H5.1 C29H12.6 unc-6 dyc-1 T19C3.4 stn-1 gly-6 hlb-1 unc-64 ZC443.3 F43B10.1 syg-1 jmjd-3.1 toca-1 unc-103 ptl-1 spv-1 gid-2 egl-15 jac-1
